keratosis palmoplantaris striata 1
Danio rerio, Alliance of Genome Resources disease annotations

A keratosis palmoplantaris striata that is characterized by hyperkeratotic lesions that are restricted to the pressure regions extending longitudinally in the length of each finger to the palm and that has material basis in heterozygous mutation in the DSG1 gene on chromosome 18q12.

Identifier: DOID:0081108
Synonyms: keratoderma, palmoplantar striate form 1; Keratoderma, Palmoplantar, Striate Form I; Keratosis Palmoplantaris Striata I; KPPS1; PALMOPLANTAR KERATODERMA I, STRIATE, FOCAL, OR DIFFUSE; PPKS1
Parent terms: is a autosomal dominant disease; is a keratosis palmoplantaris striata
Evidence codes: IEA electronic annotation

Associated genes (2):
- dsg2.1 (desmoglein 2, tandem duplicate 1): implicated via orthology, IEA based on DSG1 (Hsa)
- dsg2l (desmoglein 2 like): implicated via orthology, IEA based on DSG1 (Hsa)
